Phenotype: cell size: increased (part 2 of 2)
Species: Saccharomyces cerevisiae S288C
Database: Saccharomyces Genome Database phenotype annotations
Description: The size of the cell.
Child terms with annotated genes: cell size: increased (ethanol) (1)

Genes whose perturbation gives this phenotype, continued:
- LRE1: overexpression, classical genetics, see Table S7 for more details PMID:16455487
- GIM3: null, classical genetics, cell volume more than double that of wild-type PMID:9463374
- CIN8 (kinesin motor protein CIN8): null, systematic mutation set, mutant is among the largest 5% of haploid deletion strains PMID:12089449
- FAR1: overexpression, classical genetics, see Table S7 for more details PMID:16455487
- JJJ2 (Jjj2p): overexpression, classical genetics, see Table S7 for more details PMID:16455487
- ILS1: conditional, classical genetics, elevated temperature (32°C), cell volume increased by ~1/4 PMID:6371018
- ERG6: overexpression, classical genetics, increased cell size relative to wt PMID:39094860
- YNL171C: null, systematic mutation set, mutant is among the largest 5% of haploid deletion strains PMID:12089449
- CYC8: null, systematic mutation set, mutant is among the largest 5% of haploid deletion strains PMID:12089449; null, classical genetics, EDTA dispersed cell populations contain a greater proportion of cells with larger sizes relative to  PMID:37566621
- RED1: overexpression, classical genetics, see Table S7 for more details PMID:16455487
- HOP2: null, systematic mutation set, mutant is among the largest 5% of haploid deletion strains PMID:12089449
- TPD3: null, systematic mutation set, mutant is among the largest 5% of haploid deletion strains PMID:12089449
- CDC13: overexpression, classical genetics, see Table S7 for more details PMID:16455487
- YDR433W: null, systematic mutation set, mutant is among the largest 5% of haploid deletion strains PMID:12089449
- BUB3: null, systematic mutation set, mutant is among the largest 5% of haploid deletion strains PMID:12089449
- WHI5: overexpression, classical genetics, increased cell size relative to wt PMID:15210110; overexpression, classical genetics, substantial increase in cell size relative to wt and greater than that observed in the null mutant PMID:15210110; overexpression, classical genetics PMID:26310445; 6 more
- DCC1: null, systematic mutation set, mutant is among the largest 5% of haploid deletion strains PMID:12089449
- FUN12 (translation initiation factor eIF5B): null, systematic mutation set, mutant is among the largest 5% of haploid deletion strains PMID:12089449
- CAP1: null, homozygous diploid, large-scale survey, large cell size; moderate defect PMID:11452010
- YGR265W: null, heterozygous diploid, systematic mutation set, mutant is among the largest 5% of heterozygous diploid deletion strains PMID:12089449
- XBP1 (Xbp1p): overexpression, classical genetics, YEP raffinose galactose PMID:9343412; overexpression, classical genetics, see Table S7 for more details PMID:16455487
- RSA1: overexpression, classical genetics, see Table S7 for more details PMID:16455487
- YAP3: null, homozygous diploid, systematic mutation set, saturated glucose culture PMID:12477387
- CDC43 (protein geranylgeranyltransferase type I subunit CDC43): conditional, homozygous diploid, elevated temperature (36°C) PMID:2195038
- VPS65: null, systematic mutation set, mutant is among the largest 5% of haploid deletion strains PMID:12089449
- HIT1: null, systematic mutation set, mutant is among the largest 5% of haploid deletion strains PMID:12089449
- PDE2: null, systematic mutation set, mutant is among the largest 5% of haploid deletion strains PMID:12089449; overexpression, classical genetics, see Table S7 for more details PMID:16455487; null, classical genetics PMID:26329457
- RCY1: null, systematic mutation set, mutant is among the largest 5% of haploid deletion strains PMID:12089449
- TDA3 (Tda3p): null, systematic mutation set, mutant is among the largest 5% of haploid deletion strains PMID:12089449
- YCR050C: null, systematic mutation set, mutant is among the largest 5% of haploid deletion strains PMID:12089449
- SAH1: null, classical genetics, null mutant cells are significantly larger than wt cells; increased cell aggregation is observed PMID:42220211
- NOP8: null, heterozygous diploid, systematic mutation set, mutant is among the largest 5% of heterozygous diploid deletion strains PMID:12089449
- ALF1: null, systematic mutation set, mutant is among the largest 5% of haploid deletion strains PMID:12089449
- TIF3: null, systematic mutation set, mutant is among the largest 5% of haploid deletion strains PMID:12089449
- ASF1: null, homozygous diploid, systematic mutation set, saturated glucose culture PMID:12477387
- IPA1: conditional, classical genetics, small but significant increase in cell size PMID:29519818
- EST2: null, systematic mutation set, mutant is among the largest 5% of haploid deletion strains PMID:12089449
- PAT1: null, classical genetics, overall increase in the size of both mother cells and buds PMID:8972867; null, homozygous diploid, systematic mutation set, saturated glucose culture PMID:12477387
- RHB1: null, systematic mutation set, mutant is among the largest 5% of haploid deletion strains PMID:12089449
- SYG1: null, systematic mutation set, mutant is among the largest 5% of haploid deletion strains PMID:12089449
- SNC1: overexpression, classical genetics, see Table S7 for more details PMID:16455487
- SHS1: overexpression, classical genetics, see Table S7 for more details PMID:16455487
- SPT10: null, systematic mutation set, mutant is among the largest 5% of haploid deletion strains PMID:12089449; null, homozygous diploid, systematic mutation set, saturated glucose culture, dose-dependent PMID:12477387
- CLB3 (B-type cyclin CLB3): overexpression, classical genetics, see Table S7 for more details PMID:16455487
- SIR2: null, classical genetics PMID:26329457
- QDR2: null, systematic mutation set, mutant is among the largest 5% of haploid deletion strains PMID:12089449
- GSH2: null, classical genetics, in biofilm mats; cell volumes are increased relative to wild type cells PMID:18557947
- KAR3: null, systematic mutation set, mutant is among the largest 5% of haploid deletion strains PMID:12089449
- GSH1: null, classical genetics, in biofilm mats; cell volumes are increased relative to wild type cells PMID:18557947
- SHM2: overexpression, classical genetics PMID:12700234
- DBP7: null, systematic mutation set, mutant is among the largest 5% of haploid deletion strains PMID:12089449
- IES6: null, systematic mutation set, mutant is among the largest 5% of haploid deletion strains PMID:12089449
- GIM4: null, classical genetics, cell volume more than double that of wild-type PMID:9463374
- APN1: null, homozygous diploid, systematic mutation set, saturated glucose culture, dose-dependent PMID:12477387
- TRM9 (tRNA (carboxymethyluridine(34)-5-O)-methyltransferase): null, systematic mutation set, mutant is among the largest 5% of haploid deletion strains PMID:12089449; null, homozygous diploid, systematic mutation set, saturated glucose culture, dose-dependent PMID:12477387
- UIP4: null, classical genetics, stationary, significant increase in cell size during the late stages of growth in stationary phase PMID:41757620
- ECM22 (Ecm22p): overexpression, classical genetics, see Table S7 for more details PMID:16455487
- BUR2: null, systematic mutation set, mutant is among the largest 5% of haploid deletion strains PMID:12089449
- TLC1: null, classical genetics, senescence-induced cell volume increase, until cells maintain telomere ends via telomerase-independe PMID:20057141
- TDH3: null, classical genetics, increased cell size in asynchronous cultures, and the null mutant has a larger birth size PMID:37792491
- RPL43A: null, systematic mutation set, mutant is among the largest 5% of haploid deletion strains PMID:12089449
- SPC42: overexpression, classical genetics, see Table S7 for more details PMID:16455487
- MCD4: reduction of function, classical genetics PMID:10514566; null, heterozygous diploid, systematic mutation set, mutant is among the largest 5% of heterozygous diploid deletion strains PMID:12089449
- ECM2 (Pre-mRNA-splicing factor ECM2): unspecified, classical genetics, up to four times greater than wild type cells PMID:9335584
- GIC1: overexpression, classical genetics, see Table S7 for more details PMID:16455487
- RSC6: null, heterozygous diploid, systematic mutation set, mutant is among the largest 5% of heterozygous diploid deletion strains PMID:12089449
- IMP21 (Imp21p): null, systematic mutation set, mutant is among the largest 5% of haploid deletion strains PMID:12089449
- PRP18: null, systematic mutation set, mutant is among the largest 5% of haploid deletion strains PMID:12089449
- RPC10: null, heterozygous diploid, systematic mutation set, mutant is among the largest 5% of heterozygous diploid deletion strains PMID:12089449
- SKA1 (Ska1p): null, systematic mutation set, mutant is among the largest 5% of haploid deletion strains PMID:12089449
- ULP1: conditional, classical genetics, permissive temperature (24°C), increased from one to three times that of wt PMID:15169880
- YGR115C: null, heterozygous diploid, systematic mutation set, mutant is among the largest 5% of heterozygous diploid deletion strains PMID:12089449
- RNR1: null, systematic mutation set, mutant is among the largest 5% of haploid deletion strains PMID:12089449
- RPT1: conditional, classical genetics, elevated temperature (37°C), arrest as large budded cells with a 2N DNA content and a short spindle PMID:8247132
- SPT7: null, systematic mutation set, mutant is among the largest 5% of haploid deletion strains PMID:12089449
- RIM4: overexpression, classical genetics, see Table S7 for more details PMID:16455487
- RPT5: null, heterozygous diploid, systematic mutation set, mutant is among the largest 5% of heterozygous diploid deletion strains PMID:12089449
- VPS53: null, systematic mutation set, mutant is among the largest 5% of haploid deletion strains PMID:12089449
- YLR358C: null, systematic mutation set, mutant is among the largest 5% of haploid deletion strains PMID:12089449
- ADH1: null, systematic mutation set, mutant is among the largest 5% of haploid deletion strains PMID:12089449
- VRP1: null, systematic mutation set, mutant is among the largest 5% of haploid deletion strains PMID:12089449
- STE4: overexpression, classical genetics, see Table S7 for more details PMID:16455487
- HPR1 (Hpr1p): null, systematic mutation set, mutant is among the largest 5% of haploid deletion strains PMID:12089449; null, homozygous diploid, systematic mutation set, saturated glucose culture PMID:12477387
- RAD50: null, systematic mutation set, mutant is among the largest 5% of haploid deletion strains PMID:12089449
- XRN1 (chromatin-binding exonuclease XRN1): null, systematic mutation set, mutant is among the largest 5% of haploid deletion strains PMID:12089449
- PKC1: null, classical genetics, elevated temperature (37°C), enlarged cells PMID:11574532; null, heterozygous diploid, systematic mutation set, mutant is among the largest 5% of heterozygous diploid deletion strains PMID:12089449
- DCK1 (guanine nucleotide exchange factor DCK1): null, systematic mutation set, mutant is among the largest 5% of haploid deletion strains PMID:12089449
- RPN11: null, heterozygous diploid, systematic mutation set, mutant is among the largest 5% of heterozygous diploid deletion strains PMID:12089449
- THO2: null, systematic mutation set, mutant is among the largest 5% of haploid deletion strains PMID:12089449; null, homozygous diploid, systematic mutation set, saturated glucose culture PMID:12477387
- VAC14: null, systematic mutation set, mutant is among the largest 5% of haploid deletion strains PMID:12089449
- MET4: overexpression, classical genetics, see Table S7 for more details PMID:16455487
- LGE1: null, systematic mutation set, mutant is among the largest 5% of haploid deletion strains PMID:12089449
- PEP3: null, homozygous diploid, large-scale survey, large cell size; weak defect PMID:11452010
- MIH1: null, classical genetics PMID:2649252; null, classical genetics, measure of volumes of cell in early G1 PMID:12593792
- ANP1 (Anp1p): null, systematic mutation set, mutant is among the largest 5% of haploid deletion strains PMID:12089449
- SCD5: conditional, classical genetics, elevated temperature (37°C), increased cell size throughout the cell cycle PMID:12356757
- RRP43: null, heterozygous diploid, systematic mutation set, mutant is among the largest 5% of heterozygous diploid deletion strains PMID:12089449
- KEX2: null, systematic mutation set, mutant is among the largest 5% of haploid deletion strains PMID:12089449
- SIN3: null, systematic mutation set, mutant is among the largest 5% of haploid deletion strains PMID:12089449
- TIM11: null, classical genetics, 1.6-fold increase in cell size relative to wt cells PMID:39648486
- SPC72: null, systematic mutation set, mutant is among the largest 5% of haploid deletion strains PMID:12089449
- PAC10 (tubulin-binding prefolding complex subunit PAC10): null, classical genetics, cell volume more than double that of wild-type PMID:9463374; null, systematic mutation set, mutant is among the largest 5% of haploid deletion strains PMID:12089449; null, classical genetics PMID:16415341
- MDM20: null, systematic mutation set, mutant is among the largest 5% of haploid deletion strains PMID:12089449
- PMP1: null, systematic mutation set, mutant is among the largest 5% of haploid deletion strains PMID:12089449
- SRP54: repressible, classical genetics, exhibits a swelling phenotype within 10 hours of repression PMID:1646126
- OPI9 (Dubious open reading frame; unlikely to encode a functional protein, based on available experimental and comparative sequence data; partially overlaps the verified ORF VRP1/YLR337C): null, systematic mutation set, mutant is among the largest 5% of haploid deletion strains PMID:12089449
- ACE2: null, systematic mutation set, mutant is among the largest 5% of haploid deletion strains PMID:12089449; null, homozygous diploid, systematic mutation set, saturated glucose culture PMID:12477387
- RPT6: conditional, classical genetics, elevated temperature (37°C), arrest as large budded cells with a 2N DNA content and a short spindle PMID:8247132
- SPC29: overexpression, classical genetics, see Table S7 for more details PMID:16455487
- YCR025C: null, systematic mutation set, mutant is among the largest 5% of haploid deletion strains PMID:12089449
- NPA3: repressible, classical genetics PMID:21532343; reduction of function, classical genetics, C-terminal truncation mutant is consistently larger than wt cells PMID:27965115
- PHO2: null, homozygous diploid, systematic mutation set, saturated glucose culture PMID:12477387
- SNF5: null, systematic mutation set, mutant is among the largest 5% of haploid deletion strains PMID:12089449
- LDB7: null, systematic mutation set, mutant is among the largest 5% of haploid deletion strains PMID:12089449
- MRC1: null, systematic mutation set, mutant is among the largest 5% of haploid deletion strains PMID:12089449
- RAD27: null, classical genetics PMID:7814325
- CLA4: null, systematic mutation set, mutant is among the largest 5% of haploid deletion strains PMID:12089449
- TEF1 (translation elongation factor EF-1 alpha): overexpression, classical genetics, cells are large and rounded PMID:11290701
- SGO1: null, systematic mutation set, mutant is among the largest 5% of haploid deletion strains PMID:12089449
- CLC1: null, systematic mutation set, mutant is among the largest 5% of haploid deletion strains PMID:12089449
- TOP3: null, homozygous diploid, large-scale survey, large cell size; weak defect PMID:11452010
- RPS27B: null, systematic mutation set, mutant is among the largest 5% of haploid deletion strains PMID:12089449
- PUP2: reduction of function, classical genetics, YPG, increased proportion of large cells in glycerol-containing media PMID:40180294
- HTL1: null, systematic mutation set, mutant is among the largest 5% of haploid deletion strains PMID:12089449; null, homozygous diploid, systematic mutation set, saturated glucose culture, dose-dependent PMID:12477387
- SWI6: null, systematic mutation set, mutant is among the largest 5% of haploid deletion strains PMID:12089449; null, classical genetics PMID:21147769
- ASC1: null, systematic mutation set, mutant is among the largest 5% of haploid deletion strains PMID:12089449; null, classical genetics, 2.5-fold increase in cell size, further increased (3.3-fold) upon amino acid starvation PMID:17704055
- EST1: null, systematic mutation set, mutant is among the largest 5% of haploid deletion strains PMID:12089449
- BOI1: overexpression, classical genetics, see Table S7 for more details PMID:16455487
- YKE2: null, classical genetics, cell volume more than double that of wild-type PMID:9463374; null, systematic mutation set, mutant is among the largest 5% of haploid deletion strains PMID:12089449
- MMS22: null, systematic mutation set, mutant is among the largest 5% of haploid deletion strains PMID:12089449
- RAD6 (E2 ubiquitin-conjugating protein RAD6): null, homozygous diploid, large-scale survey, large cell size; moderate defect PMID:11452010
- HOC1: null, systematic mutation set, mutant is among the largest 5% of haploid deletion strains PMID:12089449
- CDC28: conditional, classical genetics, elevated temperature (38°C), cell volume increased ~3X PMID:6371018; conditional, classical genetics, permissive temperature (23°C), cell volume increased by ~1/3 PMID:6371018; conditional, classical genetics, elevated temperature (37°C), ~5-fold increase in volume after 8 hours at the restrictive temperature followed by one hour at the  PMID:34114567
- MIG1: overexpression, classical genetics, see Table S7 for more details PMID:16455487
- LDB16: null, systematic mutation set, mutant is among the largest 5% of haploid deletion strains PMID:12089449
- EFB1: unspecified, classical genetics, more than half of cell population larger than 15 micrometers; 6 times as many mutant cells, as compa PMID:19095653
- YCR087W: null, systematic mutation set, mutant is among the largest 5% of haploid deletion strains PMID:12089449
- CLN3: null, classical genetics, cell volume of mother cells >2x that of wild-type; budded daughter cells have normal volume PMID:1533176; null, systematic mutation set, mutant is among the largest 5% of haploid deletion strains PMID:12089449; null, homozygous diploid, systematic mutation set, saturated glucose culture PMID:12477387; 2 more
- CAX4: null, systematic mutation set, mutant is among the largest 5% of haploid deletion strains PMID:12089449
- IRA2: null, systematic mutation set, mutant is among the largest 5% of haploid deletion strains PMID:12089449
- VPS34: null, homozygous diploid, large-scale survey, large cell size; moderate defect PMID:11452010; null, systematic mutation set, mutant is among the largest 5% of haploid deletion strains PMID:12089449
- RTS1: null, systematic mutation set, mutant is among the largest 5% of haploid deletion strains PMID:12089449
- ARC1: null, classical genetics, increased cell size in asynchronous cultures PMID:37792491
- RTT109: null, systematic mutation set, mutant is among the largest 5% of haploid deletion strains PMID:12089449
- GIC2: overexpression, classical genetics, see Table S7 for more details PMID:16455487
- THP3: null, systematic mutation set, mutant is among the largest 5% of haploid deletion strains PMID:12089449
- HOF1: null, systematic mutation set, mutant is among the largest 5% of haploid deletion strains PMID:12089449; null, classical genetics, cells are twice as large as wild-type PMID:24719456
- YKU70: null, systematic mutation set, mutant is among the largest 5% of haploid deletion strains PMID:12089449
- ROX3 (Rox3p): null, systematic mutation set, mutant is among the largest 5% of haploid deletion strains PMID:12089449
- SKI6: unspecified, classical genetics, up to four times greater than wild type cells PMID:9335584
- GPA1: null, classical genetics, haploid specific effect PMID:3113738
- CDC73: null, systematic mutation set, mutant is among the largest 5% of haploid deletion strains PMID:12089449
- SRM1: null, heterozygous diploid, systematic mutation set, mutant is among the largest 5% of heterozygous diploid deletion strains PMID:12089449
- NRD1: conditional, classical genetics, semi-permissive temperature (28°C), indicative of inability to regulate genes that control cell growth and mitosis in response to nutrie PMID:22431520
- MET32: null, homozygous diploid, systematic mutation set, saturated glucose culture PMID:12477387
- PGI1: null, heterozygous diploid, systematic mutation set, mutant is among the largest 5% of heterozygous diploid deletion strains PMID:12089449
- DOP1: overexpression, classical genetics, average cell volume is 1.6-fold larger than wildtype PMID:10931277
- SEC22: null, homozygous diploid, large-scale survey, large cell size; weak defect PMID:11452010; null, systematic mutation set, mutant is among the largest 5% of haploid deletion strains PMID:12089449
- VTA1: null, systematic mutation set, mutant is among the largest 5% of haploid deletion strains PMID:12089449
- RPN7: conditional, classical genetics, elevated temperature (37°C), large, budded cells with one nucleus and short spindle PMID:15102831; null, heterozygous diploid, systematic mutation set, mutant is among the largest 5% of heterozygous diploid deletion strains PMID:12089449
- RPB4: null, systematic mutation set, mutant is among the largest 5% of haploid deletion strains PMID:12089449
- PFK2: null, classical genetics, significant increase in cell size relative to wt cells PMID:41816908
- CTK3 (Ctk3p): null, systematic mutation set, mutant is among the largest 5% of haploid deletion strains PMID:12089449
- BFR1: null, systematic mutation set, mutant is among the largest 5% of haploid deletion strains PMID:12089449
- NNK1: overexpression, classical genetics, see Table S7 for more details PMID:16455487
- KRE6: null, systematic mutation set, mutant is among the largest 5% of haploid deletion strains PMID:12089449
- PAF1: null, systematic mutation set, mutant is among the largest 5% of haploid deletion strains PMID:12089449; null, homozygous diploid, systematic mutation set, saturated glucose culture PMID:12477387
- SPO13: overexpression, classical genetics, see Table S7 for more details PMID:16455487
- SRV2: null, systematic mutation set, mutant is among the largest 5% of haploid deletion strains PMID:12089449
- BEM1: null, systematic mutation set, mutant is among the largest 5% of haploid deletion strains PMID:12089449
- SPO7: null, homozygous diploid, large-scale survey, large cell size; weak defect PMID:11452010
- BUD16: null, homozygous diploid, large-scale survey, large cell size; weak defect PMID:11452010
- CDC5: overexpression, classical genetics, see Table S7 for more details PMID:16455487
- BUD3 (Bud3p): overexpression, classical genetics, see Table S7 for more details PMID:16455487
- YDJ1: null, systematic mutation set, mutant is among the largest 5% of haploid deletion strains PMID:12089449
- HSL1: null, systematic mutation set, mutant is among the largest 5% of haploid deletion strains PMID:12089449; overexpression, classical genetics, see Table S7 for more details PMID:16455487
